sister chromatid cohesion
Candidozyma auris, Gene Ontology annotations

The cell cycle process in which the sister chromatids of a replicated chromosome become tethered to each other.

Identifier: GO:0007062
Synonyms: cohesion-mediated DNA tethering
Parent terms: is a cell cycle process; is a chromosome organization
Child terms with annotated genes: mitotic sister chromatid cohesion (2); maintenance of sister chromatid cohesion (4); meiotic sister chromatid cohesion (4); centromeric sister chromatid cohesion (4)
Aspect: biological process
Evidence codes: IEA electronic annotation

Genes annotated directly (3):
- B9J08_001248: acts upstream of or within, IEA
- B9J08_002460: acts upstream of or within, IEA
- B9J08_004853: acts upstream of or within, IEA

Further genes annotated to more specific terms (6):
- B9J08_000074
- B9J08_001357
- B9J08_001230
- B9J08_000628
- B9J08_003424
- B9J08_001890
